B cell receptor complex
Mus musculus, Gene Ontology annotations

An immunoglobulin complex that is present in the plasma membrane of B cells and that in its canonical form is composed of two identical immunoglobulin heavy chains and two identical immunoglobulin light chains and a signaling subunit, a heterodimer of the Ig-alpha and Ig-beta proteins.

Identifier: GO:0019815
Synonyms: B lymphocyte receptor complex; B-cell receptor complex; B-lymphocyte receptor complex; BCR complex; immunoglobulin complex, membrane bound
Parent terms: is a immunoglobulin complex; is a plasma membrane signaling receptor complex
Child terms with annotated genes: IgE B cell receptor complex (1); IgM B cell receptor complex (3)
Aspect: cellular component
Evidence codes: IBA biological aspect of ancestor; IDA direct assay; IEA electronic annotation; ISO sequence orthology

Genes annotated directly (7):
- Lime1 (Lck interacting transmembrane adaptor 1): part of, IDA PMID:16249387; IBA
- Ighd (immunoglobulin heavy constant delta): part of, IDA (part of B cell) PMID:10704460; IDA (part of splenocyte) PMID:14557413; IDA PMID:14662849; IDA PMID:7477352; 1 more
- Iglc1 (immunoglobulin lambda constant 1): part of, IDA PMID:1373499
- Cd79b (CD79B antigen): part of, IDA PMID:1373499; IDA (part of B cell) PMID:8626447; IBA; IEA; 1 more
- Ighm (immunoglobulin heavy constant mu): part of, IDA (part of B cell) PMID:10704460; IDA PMID:12882831; IDA PMID:1373499; IDA PMID:14557413; 6 more
- Cd79a (CD79A antigen (immunoglobulin-associated alpha)): part of, IDA PMID:1373499; IDA (part of B cell) PMID:8626447; IBA; IEA; 1 more
- Syk (spleen tyrosine kinase): part of, IDA PMID:8626447

Further genes annotated to more specific terms (1):
- Ighe (Immunoglobulin heavy constant epsilon)
